Diamond-Blackfan anemia 3
Caenorhabditis elegans, Alliance of Genome Resources disease annotations

A Diamond-Blackfan anemia that has material basis in heterozygous mutation in the RPS24 gene on chromosome 10q22.3.

Identifier: DOID:0111887
Synonyms: DBA3; RPS24-RELATED CONDITION; RPS24-related Diamond-Blackfan anemia
Parent terms: is a autosomal dominant disease; is a Diamond-Blackfan anemia
Evidence codes: IEA electronic annotation

Associated genes (2):
- T26G10.3 (Small ribosomal subunit protein eS24): implicated via orthology, IEA based on RPS24 (Hsa)
- rps-24 (Small ribosomal subunit protein eS24): implicated via orthology, IEA based on RPS24 (Hsa)
